# Awh (Arrowhead)

Organism: Drosophila melanogaster
Source: TFLink, small-scale evidence

Targets (1):
- ovo (ovo): electrophoretic mobility shift assay [REDfly]; PMID 20965965, 27840106
